RUNX1 (Homo sapiens): relations recorded in MSigDB transcription factor motif sets

RUNX1 controls expression of ABCD4; ABHD8; ACIN1; ACSL5; ACVR2A; ADAM28; ADAMTS4; ADAMTS8; ADD1; AGO1; AGPAT4; AKAP3; AKT2; AMD1; ANK3; ANKRD1; ANXA8; AP1G2; AP1S2; APLNR; APOBR; ARF3; ARHGAP12; ARHGAP21; ARHGAP32.
RUNX1 controls expression of ARHGAP42; ARHGAP45; ARHGAP8; ARHGEF2; ARMCX1; ARNT; ASB7; ASCL4; ATF7IP; ATN1; ATP2A2; ATP5F1A; ATP6V0A1; ATP6V0B; AZI2; AZIN1; B3GNT5; BATF; BATF3; BCAR3; BCL6; BGLAP; BLOC1S1; BLOC1S2; BMF.
RUNX1 controls expression of BMP7; BMPR1B; BNC2; BOC; BTG4; C11orf42; C14orf119; C1QTNF6; C1orf198; CADM1; CALCOCO1; CALHM3; CALR; CAP1; CAV1; CBL; CCDC102A; CCDC91; CCL2; CCL4; CCN1; CCN5; CCNT2; CCR1; CD101.
RUNX1 controls expression of CD28; CD6; CD69; CDC37L1; CDYL; CELF1; CEMIP; CFAP20; CFH; CFP; CHAD; CHRNA10; CITED1; CKMT1A; CKMT1B; CLDN10; CLDND1; CNIH3; CNNM4; CNTD1; COA3; COL4A1; COL4A2; COL9A2; COMMD5.
RUNX1 controls expression of CORO1C; CPA2; CPNE1; CREB5; CREM; CRTAC1; CRTC2; CRY1; CSF2 [PMID 20439113, 20506188]; CSMD3; CSTPP1; CTHRC1; CTNNA3; CTNNB1; CTSK; CXCR3; CXCR5; CYGB; CYP17A1; CYTIP; DAB1; DAB2; DAB2IP; DACT1; DDX23.
RUNX1 controls expression of DENND2D; DGKA; DGKZ; DIABLO; DKK1; DLX5; DMP1; DNAJC14; DNASE2B; DNHD1; DNM3; DOK2; DUSP1; DUSP2; DYNLL1; DYRK1B; EDARADD; EDC4; EGR2; EIF2B3; EIF3J; EIF5A; ELAVL2; ELAVL3; EMP1.
RUNX1 controls expression of EMSY; ENTPD1; ENTPD3; EPB41L3; EREG; ERG; ETF1; EVI2A; EYA1; FAAP100; FAIM2; FAM13C; FCER1G; FDCSP; FGD1; FGD4; FGF4; FGFR1; FLI1; FLT1; FOXD2; FOXF2; FOXN3; FOXP3 [PMID 19800266]; FRMD4A.
RUNX1 controls expression of GABRA6; GALNT12; GATA4; GDPD2; GFI1; GPATCH2; GPBP1L1; GPD1; GPR137B; GPR15; GPR155; GPR171; GPR50; GPX1; GRAP2; GRHL3; GRIN2D; GRK5; GSE1; GTF2A1; GZMB; HAPLN3; HDGF; HEMGN; HEY1.
RUNX1 controls expression of HHIP; HHIPL1; HINFP; HIPK1; HIVEP3; HLX; HOATZ; HOXA9; HOXB1; HOXB3; HOXB4; HOXB5; HOXB6; HOXC4; HOXC6; HOXD10; HP1BP3; HPCAL1; HSP90B1; ID3; IFNG [PMID 9603733, 10802665, 16038020, 16293671, 17377532, 19001140]; IL13; IL17A; IL17B; IL17F.
RUNX1 controls expression of IL17RE; IL18RAP; IL23A; IL3 [PMID 10207087]; IL7R; INPPL1; INTS3; ITGA10; ITGB7; JDP2; JMJD1C; KCNJ1; KCNN4; KCTD15; KCTD4; KIF1B; KPNB1; KRT10-AS1; KRT73; KRT74; KRTAP6-3; KTN1; LCK; LCOR; LIF.
RUNX1 controls expression of LIFR [PMID 26060100, 26187859]; LIMK2; LINC00310; LINC00314; LINC02694; LINS1; LMO2; LMO3; LRATD1; LRMDA; LRP5; LTBP1; LTBP3; LUC7L; LUC7L3; LUZP1; LY9; MACROH2A1; MADD; MAFG; MAP1LC3A; MAP3K11; MATN1; MDGA2; MEIS2.
RUNX1 controls expression of MEOX2; MIA2; MINDY1; MIR17HG; MIR22HG; MKLN1; MKRN3; MMP13; MMP14; MMP9; MND1; MOAP1; MPL; MPO; MR1; MRPL42; MRPS31; MRTFA; MSI2; MSMB; MSRA; MST1; MTMR11; MTMR3; MTMR4.
RUNX1 controls expression of MTX1; MYBPC2; MYOD1; MYRF; NAPSA; NAV3; NDUFA3; NDUFA9; NEK6; NFRKB; NGB; NHLRC2; NIBAN3; NKX2-1; NLRP3; NOL4L; NOL9; NOTCH2; NOTCH2NLA; NR4A1; NRAS; NRXN1; NRXN3; NSD3; NSMCE1.
RUNX1 controls expression of NSUN4; NUCB2; NUTF2; ODAPH; OLIG3; OSCAR; OTOGL; OTP; P2RY10; PACS1; PAFAH1B1; PAPPA; PAX1; PAX6; PBK; PBX1; PCDHA1; PCED1B; PCF11; PCGF6; PCSK4; PCSK5; PCYT2; PDE3B; PDE6H.
RUNX1 controls expression of PDGFC; PDLIM3; PDSS2; PDZD2; PDZK1; PDZRN4; PER1; PGF; PHF21A; PHF6; PI15; PICALM; PIGV; PIK3R1; PITPNC1; PLEKHA6; PLXNC1; POF1B; POLG2; POU2F1; PPARG; PPP1R12C; PPP1R14C; PPP2R3A; PRICKLE1.
RUNX1 controls expression of PRKACA; PROK2; PROKR1; PRR5L; PRRG4; PRSS35; PRUNE1; PSMA1; PTCH1; PTK2B; PTPN22; PTPN7; PTPRS; PURG; PXN; PYM1; RAB30; RAB34; RAB39A; RAB5B; RABGAP1L; RAG1; RAMP2; RASAL2; RASGEF1A.
RUNX1 controls expression of RASSF2; RBBP6; RBL1; RCC2; RCOR2; RDH5; REL; REM2; RGMA; RGS1; RGS14; RGS18; RHOG; RILPL1; RIN1; RNF19B; RNF207; RNF220; RNF40; RNF43; RPA3; RPP21; RPP25L; RTN4RL1; RUNX2.
RUNX1 controls expression of RYBP; S100A9; SASH3; SCAI; SCEL; SCN2B; SCN3B; SCN8A; SCRN1; SDF2L1; SELENOH; SEMA4A; SGIP1; SH3BP5L; SHOX2; SIRT1; SLA; SLA2; SLC12A6; SLC15A3; SLC16A6; SLC26A7; SLC2A3; SLC31A2; SLC36A2.
RUNX1 controls expression of SLC37A2; SLC37A4; SLC43A2; SLC44A4; SLC6A9; SLITRK1; SLITRK5; SMG7; SNTB2; SNX1; SOST; SOX5; SP6; SPDEF; SPIB; SPINK6; SPRYD3; SREBF2; SRSF2; SRSF4; STAT2; STAU1; STON1; STON1-GTF2A1L; STRC.
RUNX1 controls expression of SULF1; SUPT16H; SUPT4H1; SWT1; TACC2; TACSTD2; TAGAP; TAMALIN; TAS1R1; TBK1; TBL1X; TBPL1; TBX5; TCF12; TCF7; TGM4; THBS3; TLCD5; TLL2; TLN1; TLX2; TMEM109; TMEM117; TMEM151A; TMEM179.
RUNX1 controls expression of TMEM62; TMEM86A; TNFSF13; TNFSF4; TNNT2; TP63; TPM1; TRIB1; TRMT1L; TRPM8; TRPV2; TSC22D3; TSPAN13; TSPAN17; TSPAN32; TSPAN9; TSSK2; TULP4; TWF1; UBALD2; UBE2R2; UBL3; VIM; VRK1; WAS.
RUNX1 controls expression of WBP1; WDR81; WNK4; WNT7B; WNT8B; WWC2-AS2; XCL1; XCL2; YBX2; ZBTB18; ZBTB25; ZBTB8A; ZEB2; ZFHX3; ZIC4; ZMYND8; ZNF407.
RUNX1 has its expression controlled by AHR [PMID 35687267]; ATF3; BPTF; CBFA2T2; CBFA2T3; EGR1; EGR2; FOXD3; FOXF2; FOXJ1; FOXO1; FOXO4; HNF1A; JUN; LEF1; LMO2; MEIS1; MYOD1; NF1; ONECUT1; PAX2; PITX2; POU1F1; POU2F1; REPIN1.
RUNX1 has its expression controlled by RREB1; RUNX2; SP3; STAT5A; TCF3; TFAP4; TLX2; ZBTB18.